Organism: Canis lupus familiaris
Source: Gene Ontology annotations
Aspect: biological process
Evidence codes: IBA biological aspect of ancestor; IEA electronic annotation

Genes annotated directly (2):
- POLE (DNA polymerase epsilon, catalytic subunit): involved in, IBA; IEA
- POLL (DNA polymerase lambda): involved in, IEA

GO term: base-excision repair, gap-filling
Repair of the damaged strand by the combined action of an apurinic endouclease that degrades a few bases on the damaged strand and a polymerase that synthesizes a 'patch' in the 5' to 3' direction, using the undamaged strand as a template.
Identifier: GO:0006287
Parent terms: is a DNA metabolic process; part of base-excision repair
